# Decreased Body Height MP:0001255

Organism: Mus musculus
Source: Enrichr library MGI Mammalian Phenotype Level 4 2024
Set type: genes associated with a phenotype
Resource: http://www.informatics.jax.org/

Genes (25):
- Lpar1 (lysophosphatidic acid receptor 1)
- Wwtr1 (WW domain containing transcription regulator 1)
- Hgs (HGF-regulated tyrosine kinase substrate)
- Tmem53 (transmembrane protein 53)
- Dll1 (delta like canonical Notch ligand 1)
- Nppc (natriuretic peptide type C)
- Ctsk (cathepsin K)
- Med1 (mediator complex subunit 1)
- Tgfb1 (transforming growth factor, beta 1)
- Lrrk1 (leucine-rich repeat kinase 1)
- Mir140 (microRNA 140)
- Flnb (filamin, beta)
- Runx3 (runt related transcription factor 3)
- Herc1 (HECT and RLD domain containing E3 ubiquitin protein ligase family member 1)
- Lmna (lamin A)
- Ihh (Indian hedgehog)
- Scube2 (signal peptide, CUB domain, EGF-like 2)
- Rit1 (Ras-like without CAAX 1)
- Nkx3-2 (NK3 homeobox 2)
- Smpd3 (sphingomyelin phosphodiesterase 3, neutral)
- Tent5a (terminal nucleotidyltransferase 5A)
- Mgp (matrix Gla protein)
- Fgfrl1 (fibroblast growth factor receptor-like 1)
- Acp2 (acid phosphatase 2, lysosomal)
- Erp44 (endoplasmic reticulum protein 44)
